Organism: Homo sapiens
Source: DSigDB
Evidence: PubChem bioassay activity

Targets (1):
- ABCB1 (ATP binding cassette subfamily B member 1)

Compound: cotinine
